# T cell, Gastrointestinal tract, Gastric Adenocarcinoma

Organism: Homo sapiens
Source: CellMarker 2.0
Tissue: Gastrointestinal tract
Condition: Gastric Adenocarcinoma

Marker genes (3):
- CD2 (CD2 molecule): experiment (PMID 32532891)
- CD3D (CD3 delta subunit of T-cell receptor complex): experiment (PMID 32532891)
- CD3E (CD3 epsilon subunit of T-cell receptor complex): experiment (PMID 32532891)

Cell Ontology: CL:0000084
Papers: Dissecting transcriptional heterogeneity in primary gastric adenocarcinoma by single cell RNA sequencing. Gut 2020 (PMID 32532891)
